GO term: transmembrane receptor protein serine/threonine kinase activity
Species: Caenorhabditis elegans
Database: Gene Ontology annotations
Description: Combining with a signal and transmitting the signal from one side of the membrane to the other to initiate a change in cell activity by catalysis of the reaction: ATP protein serine = ADP + protein serine phosphate, and ATP + protein threonine = ADP + protein threonine phosphate.
Identifier: GO:0004675
Parent terms: is a protein serine/threonine kinase activity; is a transmembrane receptor protein kinase activity
Child terms with annotated genes: transforming growth factor beta receptor activity (2); activin receptor activity (2)
Aspect: molecular function
Evidence codes: IEA electronic annotation; ISS sequence or structural similarity

Genes annotated directly (4):
- AC3.12 (Activin types I and II receptor domain-containing protein;Activin_recp domain-containing protein): enables, IEA
- daf-1 (Cell surface receptor daf-1): enables, IEA
- daf-4 (Cell surface receptor daf-4;Serine/threonine-protein kinase receptor;receptor protein serine/threonine kinase): enables, IEA; ISS PMID:8413626
- sma-6 (Serine/threonine-protein kinase receptor sma-6): enables, IEA
